# THRA (thyroid hormone receptor alpha)

Organism: Homo sapiens
Source: ChEA3 tissue library, circulatory
Content: genes co-expressed with the factor in samples of this tissue

Co-expressed genes (300):
PDK2 FOXO4 ANO8 ZNF862 MINDY1 TMEM94 BBS1 WDTC1 CPT1C MEGF8 BTBD2 SGSM2 ARAP1 ENGASE ADAMTS13 NUCB1 ZBTB12 DGCR2 GAA NISCH WFS1 VILL KLHL22 CACFD1 FAM171A2
SEMA4G OPRL1 LZTR1 MINK1 ZBTB22 MST1 DLG4 FAM167B ZSWIM8 TMEM240 SGSH GPR162 ALG12 DNAJC4 LRP5 SPPL2B RP11-887P2.3 MXD4 WBP1 PLA2G6 RP11-565P22.6 HSD17B8 ACBD4 NHLRC4 GRN
ACSF2 CHADL CALCOCO1 ZDHHC1 GGA3 SH2B1 PLD3 LRRC75B KLHDC9 TMEM129 JUP NAGLU TACSTD2 ZNF513 CLSTN3 YPEL3 SAXO4 GPAA1P1 NLGN2 AC018755.16 SCNN1D PCSK4 RP13-128O4.3 AC129492.1 TMEM150A
ZNF76 NEURL4 NAT8B PCED1A TSNAXIP1 TRPV4 MAN2B1 TNFSF12 ZBTB45 ABCG4 HSD11B1L P3H3 TMX2-CTNND1 POLL TRAPPC9 C14orf93 MMP25 CALHM2 CHAD GPT ACAP3 RXRB RP4-800G7.2 GNB3 GNRHR2P1
B3GALT4 TUBGCP6 ZNF524 SLC38A10 SLC16A11 PHC1P1 NPDC1 KLC4 D2HGDH IFT140 PPP1R9B SLC43A1 NACAD HCFC1R1 USP21 FAM234A KIF28P PIGZ ZNF687 ZNF219 CCDC154 FAM3D SLC33A2 IDUA CLEC4GP1
MIB2 ZNF775 DYRK1B TTC36 ZNF771 SCRN2 IQSEC3P1 LDB1 PLXND1 AP2A2 HSD17B1P1 PACS2 JMJD7 C16orf86 DUSP8P5 MAP3K12 NCKAP5L RECQL5 ALOX12 TRMT2A DTX2P1 RP11-100G15.7 ZNF444 HCG4P3 HSFX1
ZNF358 FBXL9P WDR6 EVI5L TMEM25 LRFN3 RP11-162P23.2 SUFU ATF6B IL17RC FAAP100 EFNA4 SGSM3 PGAP3 CTD-2135J3.4 ARHGEF17 TNS2 HID1 RP11-302M6.4 RP11-599B13.6 STARD3 RP11-290H9.2 WDR24 AMDHD2 RGS11
B3GNT8 MFAP2 CYB5D2 CLCN7 PGLS APBB1 MTMR9LP ULK1 MZF1 NFE2L1 RNF208 ZDHHC8 F8A2 PSKH1 CTXN1 PPP1R37 SPHK2 SSR4P1 EHMT2 TMUB2 CDC42EP5 CEL EPOR MCRIP1 RP11-34P13.16
BCORL1 THAP8 TBC1D3 IFFO1 TCEA2 TRIM3 MAN2C1 TAB1 PBXIP1 CASKIN2 PCDHGC4 PPP1R3F CORO6 B4GAT1 RP11-540D14.8 AC004754.3 TSPEAR TEPSIN SAMD14 GJD3 INCA1 CDK2AP2P2 USP20 SPATA20 FIGNL2
OSBPL7 SLC25A6 EXOC7 ZER1 MYPOP KCND1 PLXNB3 SLC16A13 RALGDS UBTD1 MAP2K7 VPS9D1 CDK5RAP3 CMTM1 SULF2 C19orf81 CAMTA2 TMCC2 TSC2 SLC25A29 NFATC4 PRRG2 CACNB3 NATD1 TULP2
HEXD TCF15 ANAPC2 SMIM10L2A HOXB8 TMEM121 SHC2 SPATA25 MED24 IMPDH1P10 METTL25B SLC45A1 RFNG NYAP1 MPND HS1BP3 ABHD8 RP11-5A19.5 PTOV1 P4HTM TBC1D3D TMEM143 ZNF575 CDH24 PIP5K1C
CDIPT MVB12A TYK2 COL4A6 PPM1M NHSL3 CTSF SSPOP PPOX GRID2IP CHST14 HEXIM2 IL11RA DUX4L50 SAMD10 TMEM175 EXD3 GPR153 CCDC61 TRIM46 TSC22D4 TMEM63B SIRT3 MED25 SLC12A9
